Organism: Macaca mulatta
Source: Gene Ontology annotations
Aspect: molecular function
Evidence codes: IBA biological aspect of ancestor; IEA electronic annotation

Genes annotated directly (4):
- GPX4: enables, IBA; IEA
- GPX2: enables, IEA
- CP (ceruloplasmin): enables, IEA
- GPX1: enables, IBA; IEA

GO term: phospholipid-hydroperoxide glutathione peroxidase activity
Catalysis of the reaction: a hydroperoxy polyunsaturated fatty acid + 2 glutathione = a hydroxy polyunsaturated fatty acid + glutathione disulfide + H2O.
Identifier: GO:0047066
Parent terms: is a peroxidase activity
